ARNT (aryl hydrocarbon receptor nuclear translocator) (part 3 of 5)
Homo sapiens, TFLink, small- and large-scale evidence

Targets, continued:
IYD, IZUMO1, IZUMO3, IZUMO4, JADE1, JADE2, JADE3, JAG1, JAG2, JAGN1, JAK1, JAK2, JAKMIP1, JAKMIP2, JAM2, JAML, JARID2, JCAD, JCHAIN, JDP2, JHY, JKAMP, JMJD1C, JMJD4, JMJD6,
JMJD7, JMJD8, JMY, JOSD1, JOSD2, JPH1, JPH2, JPT2, JRKL, JSRP1, JTB, JUN, JUNB, JUND, JUP, KALRN, KANK1, KANK2, KANK3, KANSL1, KANSL1L, KANSL2, KANSL3, KANTR, KARS1,
KASH5, KAT14, KAT2A, KAT2B, KAT5, KAT6A, KAT6B, KAT7, KAT8, KATNA1, KATNAL1, KATNAL2, KATNB1, KATNBL1, KATNIP, KAZALD1, KAZN, KBTBD12, KBTBD2, KBTBD3, KBTBD4, KBTBD6, KBTBD7, KBTBD8, KCMF1,
KCNA1, KCNA4, KCNA6, KCNA7, KCNAB1, KCNAB2, KCNAB3, KCNB1, KCNB2, KCNC1, KCNC3, KCNC4, KCND1, KCND2, KCND3, KCNE1, KCNE2, KCNE4, KCNF1, KCNG1, KCNG2, KCNG3, KCNG4, KCNH1, KCNH2,
KCNH3, KCNH4, KCNH5, KCNH6, KCNH7, KCNH8, KCNIP1, KCNIP2, KCNJ1, KCNJ11, KCNJ12, KCNJ13, KCNJ14, KCNJ15, KCNJ2, KCNJ3, KCNJ4, KCNJ5, KCNJ5-AS1, KCNJ6, KCNJ9, KCNK1, KCNK10, KCNK13, KCNK15,
KCNK2, KCNK3, KCNK5, KCNK6, KCNK7, KCNK9, KCNMA1, KCNMB2, KCNMB3, KCNMB4, KCNN1, KCNN3, KCNN4, KCNQ1, KCNQ2, KCNQ3, KCNQ4, KCNRG, KCNS2, KCNS3, KCNT1, KCNV1, KCNV2, KCP, KCTD10,
KCTD11, KCTD12, KCTD13, KCTD14, KCTD15, KCTD16, KCTD17, KCTD18, KCTD19, KCTD2, KCTD20, KCTD21, KCTD3, KCTD4, KCTD5, KCTD6, KCTD7, KCTD9, KDELR1, KDELR2, KDELR3, KDF1, KDM1A, KDM1B, KDM2A,
KDM2B, KDM3A, KDM3B, KDM4A, KDM4B, KDM4C, KDM4D, KDM5A, KDM5B, KDM5C, KDM6A, KDM6B, KDM7A, KDM8, KDSR, KEAP1, KHDC1, KHDC4, KHDRBS1, KHDRBS3, KHK, KHNYN, KHSRP, KIAA0040, KIAA0232,
KIAA0319, KIAA0319L, KIAA0408, KIAA0513, KIAA0586, KIAA0753, KIAA0825, KIAA0930, KIAA1143, KIAA1191, KIAA1210, KIAA1217, KIAA1328, KIAA1549, KIAA1549L, KIAA1586, KIAA1671, KIAA1755, KIAA1958, KIAA2013, KICS2, KIDINS220, KIF11, KIF12, KIF13A,
KIF13B, KIF14, KIF15, KIF16B, KIF17, KIF18A, KIF18B, KIF1A, KIF1B, KIF1C, KIF20A, KIF20B, KIF21A, KIF21B, KIF22, KIF23, KIF26A, KIF26B, KIF27, KIF2A, KIF2B, KIF2C, KIF3A, KIF3B, KIF3C,
KIF4A, KIF4B, KIF5A, KIF5B, KIF5C, KIF6, KIF7, KIF9, KIFAP3, KIFBP, KIFC1, KIFC2, KIFC3, KIN, KIR3DL1, KIR3DX1, KIRREL1, KIRREL2, KIRREL3, KISS1, KIZ, KL, KLC1, KLC2, KLF1,
KLF10, KLF11, KLF13, KLF14, KLF15, KLF16, KLF18, KLF2, KLF3, KLF4, KLF5, KLF6, KLF7, KLF8, KLHDC1, KLHDC10, KLHDC2, KLHDC3, KLHDC4, KLHDC7A, KLHDC7B, KLHDC8B, KLHDC9, KLHL11, KLHL12,
KLHL13, KLHL17, KLHL18, KLHL2, KLHL20, KLHL21, KLHL22, KLHL23, KLHL24, KLHL25, KLHL26, KLHL27, KLHL28, KLHL31, KLHL32, KLHL35, KLHL36, KLHL38, KLHL40, KLHL41, KLHL42, KLHL5, KLHL6, KLHL7, KLHL8,
KLHL9, KLK13, KLK15, KLK2, KLK5, KLK6, KLK8, KLK9, KLLN, KLRC1, KLRF2, KLRG1, KLRG2, KLRK1, KMO, KMT2A, KMT2B, KMT2C, KMT2D, KMT2E, KMT5A, KMT5B, KMT5C, KNDC1, KNG1,
KNL1, KNOP1, KNTC1, KPNA1, KPNA2, KPNA3, KPNA4, KPNA5, KPNA6, KPNA7, KPNB1, KPRP, KPTN, KRABD1, KRABD2, KRABD3, KRABD5, KRAS, KRCC1, KREMEN1, KREMEN2, KRI1, KRIT1, KRR1, KRT1,
KRT10-AS1, KRT13, KRT15, KRT16, KRT18, KRT19, KRT2, KRT222, KRT26, KRT3, KRT32, KRT36, KRT38, KRT4, KRT5, KRT6A, KRT6C, KRT7, KRT71, KRT76, KRT77, KRT78, KRT8, KRT80, KRT81,
KRT84, KRT86, KRTAP1-5, KRTAP10-1, KRTAP10-11, KRTAP10-12, KRTAP10-2, KRTAP10-4, KRTAP10-5, KRTAP10-6, KRTAP11-1, KRTAP12-1, KRTAP12-2, KRTAP12-3, KRTAP19-3, KRTAP19-5, KRTAP19-7, KRTAP2-1, KRTAP2-3, KRTAP2-4, KRTAP20-4, KRTAP21-1, KRTAP21-2, KRTAP22-1, KRTAP22-2,
KRTAP27-1, KRTAP4-1, KRTAP4-2, KRTAP4-4, KRTAP4-5, KRTAP4-6, KRTAP5-1, KRTAP5-10, KRTAP5-2, KRTAP5-7, KRTAP5-9, KRTAP6-2, KRTAP6-3, KRTAP8-1, KRTAP9-9, KRTCAP2, KRTDAP, KSR1, KSR2, KTN1, KXD1, KY, KYAT1, KYAT3, KYNU,
L1CAM, L2HGDH, L3HYPDH, L3MBTL1, L3MBTL2, L3MBTL3, LACC1, LACRT, LACTB, LACTB2, LACTBL1, LAD1, LAG3, LAGE3, LAIR1, LALBA, LAMA1, LAMA3, LAMA5, LAMB1, LAMB2, LAMB3, LAMB4, LAMC1, LAMC2,
LAMC3, LAMP1, LAMP2, LAMP5, LAMTOR1, LAMTOR2, LAMTOR3, LAMTOR4, LAMTOR5, LANCL1, LANCL2, LAP3, LAPTM4A, LAPTM5, LARGE2, LARP1, LARP1B, LARP4, LARP4B, LARP6, LARP7, LARS1, LARS2, LAS1L, LASP1,
LASP1NB, LATS1, LATS2, LAX1, LBHD1, LBP, LBR, LBX2, LCA5, LCA5L, LCE1C, LCE1F, LCE2A, LCE2C, LCE3A, LCE3D, LCE3E, LCE4A, LCE5A, LCE6A, LCK, LCLAT1, LCMT1, LCMT2, LCN15,
LCN2, LCN8, LCN9, LCNL1, LCOR, LCORL, LCP1, LCTL, LDAF1, LDAH, LDB1, LDB2, LDB3, LDHA, LDHAL6B, LDHB, LDHC, LDHD, LDLR, LDLRAD2, LDLRAD3, LDLRAD4, LDLRAP1, LDOC1, LEF1,
LEFTY2, LEKR1, LELP1, LEMD1, LEMD2, LEMD3, LENG8, LEO1, LEP, LEPR, LEPROT, LEPROTL1, LETM1, LETM2, LETMD1, LEUTX, LFNG, LGALS1, LGALS12, LGALS13, LGALS2, LGALS3, LGALS3BP, LGALS7, LGALS8,
LGALS9, LGALSL, LGI1, LGI3, LGI4, LGMN, LGR4, LGR6, LGSN, LHB, LHFPL1, LHFPL5, LHFPL6, LHPP, LHX2, LHX3, LHX4, LHX6, LHX9, LIAS, LIAT1, LIFR, LIG1, LIG3, LIG4,
LILRB3, LIMA1, LIMCH1, LIMD1, LIMK1, LIMK2, LIMS1, LIMS2, LIN28A, LIN37, LIN52, LIN54, LIN7B, LIN7C, LIN9, LINC02693, LINC02694, LINC02881, LINC02961, LINC03041, LINC03043, LINGO1, LINGO2, LINGO4, LINS1,
LIPA, LIPE, LIPH, LIPN, LIPT1, LIPT2, LITAF, LITAFD, LIX1L, LKAAEAR1, LLGL1, LLGL2, LLPH, LMAN1, LMAN1L, LMAN2, LMAN2L, LMBR1, LMBR1L, LMBRD1, LMBRD2, LMCD1, LMF1, LMF2, LMLN,
LMNA, LMNB1, LMNB2, LMNTD1, LMNTD2, LMO1, LMO3, LMO4, LMO7, LMO7DN, LMOD1, LMTK2, LMTK3, LMX1B, LNP1, LNPEP, LNPK, LNX1, LNX2, LOC100505841, LOC102723971, LOC112694756, LOC114841037, LOC402624, LOC645967,
LOC730098, LONP1, LONP2, LONRF1, LONRF2, LONRF3, LORICRIN, LOX, LOXHD1, LOXL1, LOXL2, LOXL3, LOXL4, LPAR2, LPAR4, LPAR6, LPCAT1, LPCAT2, LPCAT3, LPCAT4, LPGAT1, LPIN1, LPIN2, LPIN3, LPO,
LPP, LPXN, LRAT, LRATD1, LRATD2, LRBA, LRCH1, LRCH3, LRCH4, LRCOL1, LRFN1, LRFN2, LRFN4, LRFN5, LRG1, LRGUK, LRIF1, LRIG1, LRIG2, LRIG3, LRMDA, LRP1, LRP10, LRP11, LRP12,
LRP1B, LRP2, LRP2BP, LRP3, LRP4, LRP5, LRP5L, LRP6, LRP8, LRPAP1, LRPPRC, LRR1, LRRC1, LRRC10, LRRC14, LRRC14B, LRRC15, LRRC17, LRRC19, LRRC20, LRRC23, LRRC24, LRRC25, LRRC26, LRRC27,
LRRC28, LRRC3, LRRC31, LRRC34, LRRC36, LRRC37A3, LRRC37B, LRRC38, LRRC3C, LRRC40, LRRC41, LRRC42, LRRC45, LRRC46, LRRC47, LRRC49, LRRC4C, LRRC52, LRRC53, LRRC56, LRRC57, LRRC58, LRRC59, LRRC61, LRRC63,
LRRC69, LRRC7, LRRC71, LRRC73, LRRC74A, LRRC74B, LRRC75A, LRRC75B, LRRC8A, LRRC8B, LRRC8C, LRRC8D, LRRC8E, LRRC9, LRRCC1, LRRD1, LRRFIP1, LRRFIP2, LRRIQ1, LRRIQ3, LRRIQ4, LRRK1, LRRK2, LRRN1, LRRN2,
LRRN3, LRRN4, LRRTM3, LRRTM4, LRSAM1, LRTOMT, LRWD1, LSG1, LSM1, LSM10, LSM11, LSM14A, LSM14B, LSM3, LSM4, LSM5, LSM6, LSM7, LSM8, LSMEM1, LSP1, LSR, LSS, LTA4H, LTAP1,
LTB4R, LTB4R2, LTBP1, LTBP2, LTBP3, LTBR, LTK, LTN1, LTO1, LTV1, LUC7L, LUC7L2, LUC7L3, LUM, LURAP1, LURAP1L, LUZP1, LUZP2, LVRN, LXN, LY6D, LY6G5C, LY6G6E, LY6H, LY6K,
LY86, LY9, LYAR, LYLDT1, LYN, LYNX1, LYNX1-SLURP2, LYPD3, LYPD4, LYPD5, LYPD6, LYPD6B, LYPLA1, LYPLA2, LYPLAL1, LYRM1, LYRM2, LYRM4, LYRM7, LYRM9, LYSET, LYSMD1, LYSMD2, LYSMD3, LYSMD4,
LYST, LYVE1, LZIC, LZTFL1, LZTR1, LZTS2, LZTS3, M6PR, MAB21L1, MAB21L3, MAB21L4, MACC1, MACF1, MACIR, MACO1, MACROD1, MACROD2, MACROH2A1, MACROH2A2, MAD1L1, MAD2L1, MAD2L1BP, MAD2L2, MADCAM1, MADD,
MAEA, MAEL, MAF, MAF1, MAFA, MAFB, MAFF, MAFG, MAFK, MAG, MAGEA11, MAGEA12, MAGEB2, MAGEB4, MAGEB5, MAGEB6, MAGEC1, MAGED1, MAGEE1, MAGEE2, MAGEF1, MAGEH1, MAGEL2, MAGI1, MAGI2,
MAGI3, MAGIX, MAGOH, MAGOHB, MAGT1, MAIP1, MAK, MAL, MALRD1, MALSU1, MALT1, MAMDC4, MAML1, MAML2, MAML3, MAMLD1, MAMSTR, MAN1A1, MAN1A2, MAN1B1, MAN1C1, MAN2A1, MAN2A2, MAN2B1, MAN2B2,
MAN2C1, MANBA, MANBAL, MANEA, MANEAL, MANF, MANSC1, MANSC4, MAOA, MAOB, MAP1A, MAP1B, MAP1LC3B, MAP1LC3B2, MAP1S, MAP2, MAP2K1, MAP2K2, MAP2K3, MAP2K4, MAP2K5, MAP2K6, MAP2K7, MAP3K1, MAP3K10,
MAP3K11, MAP3K12, MAP3K13, MAP3K2, MAP3K20, MAP3K21, MAP3K3, MAP3K4, MAP3K5, MAP3K6, MAP3K7, MAP3K7CL, MAP3K8, MAP3K9, MAP4, MAP4K1, MAP4K2, MAP4K3, MAP4K4, MAP4K5, MAP6D1, MAP7, MAP7D1, MAP7D2, MAP7D3,
MAP9, MAPDA, MAPK1, MAPK10, MAPK11, MAPK12, MAPK13, MAPK14, MAPK1IP1L, MAPK3, MAPK6, MAPK7, MAPK8, MAPK8IP1, MAPK8IP2, MAPK8IP3, MAPK9, MAPKAP1, MAPKAPK3, MAPKAPK5, MAPKBP1, MAPRE1, MAPRE2, MAPRE3, MAPT,
MARCHF10, MARCHF11, MARCHF2, MARCHF3, MARCHF4, MARCHF5, MARCHF6, MARCHF7, MARCHF8, MARCHF9, MARCKS, MARCKSL1, MARCO, MARF1, MARK1, MARK2, MARK3, MARK4, MARS1, MARS2, MARVELD1, MARVELD3, MASP1, MASP2, MAST1,
MAST2, MAST3, MAST4, MASTL, MAT1A, MAT2A, MAT2B, MATCAP1, MATCAP2, MATN1, MATN2, MATN3, MATR3, MAU2, MAVS, MAX, MAZ, MB, MB21D2, MBD1, MBD2, MBD3, MBD3L1, MBD4, MBD5,
MBD6, MBIP, MBLAC1, MBLAC2, MBNL1, MBNL2, MBNL3, MBOAT1, MBOAT2, MBOAT4, MBP, MBTD1, MBTPS1, MBTPS2, MC1R, MC3R, MC5R, MCAM, MCAT, MCC, MCCC1, MCCC2, MCEE, MCEMP1, MCF2L,
MCF2L2, MCFD2, MCIDAS, MCL1, MCM10, MCM2, MCM3, MCM3AP, MCM4, MCM5, MCM6, MCM7, MCM8, MCM9, MCMBP, MCMDC2, MCOLN1, MCOLN2, MCOLN3, MCPH1, MCRIP1, MCRIP2, MCRS1, MCTP1, MCTP2,
MCU, MCUB, MCUR1, MDC1, MDFI, MDFIC2, MDGA1, MDGA2, MDH1, MDH1B, MDH2, MDK, MDM2, MDM4, MDN1, MDP1, MDS2, ME1, ME2, ME3, MEA1, MEAF6, MEAK7, MECOM, MECP2,
MECR, MED1, MED10, MED11, MED12, MED12L, MED13, MED13L, MED14, MED15, MED16, MED17, MED18, MED19, MED20, MED21, MED22, MED23, MED24, MED25, MED26, MED27, MED28, MED29, MED30,
MED31, MED4, MED6, MED8, MED9, MEF2A, MEF2B, MEF2C, MEF2D, MEFV, MEGF10, MEGF6, MEGF8, MEGF9, MEI1, MEIG1, MEIKIN, MEIOB, MEIS1, MEIS2, MEIS3, MELK, MELTF, MEMO1, MEOX2,
MEPCE, MERTK, MESD, MESP1, MET, METAP1, METAP1D, METAP2, METRN, METRNL, METTL1, METTL13, METTL14, METTL15, METTL16, METTL18, METTL21A, METTL22, METTL23, METTL25, METTL25B, METTL26, METTL27, METTL2A, METTL2B,
METTL3, METTL4, METTL5, METTL8, METTL9, MEX3A, MEX3B, MEX3C, MEX3D, MFAP1, MFAP2, MFAP3, MFAP3L, MFAP4, MFF, MFGE8, MFHAS1, MFN1, MFN2, MFNG, MFRP, MFSD1, MFSD11, MFSD12, MFSD2A,
MFSD6, MFSD6L, MFSD8, MGA, MGAM, MGAT1, MGAT2, MGAT4A, MGAT4B, MGAT4C, MGAT4D, MGAT5, MGAT5B, MGLL, MGME1, MGMT, MGP, MGRN1, MGST2, MGST3, MIA2, MIA3, MIB1, MIB2, MICAL1,
MICAL2, MICAL3, MICALL2, MICB, MICOS10, MICOS10-NBL1, MICOS13, MICU1, MICU2, MID1, MID1IP1, MID2, MIDEAS, MIDN, MIEF2, MIEN1, MIER1, MIER2, MIER3, MIF, MIF4GD, MIGA1, MIGA2, MIIP, MILR1,
MIMS1, MIMS2, MINAR2, MINDY1, MINDY2, MINDY3, MINDY4, MINDY4B, MINK1, MINPP1, MIOS, MIOX, MIP, MIPEP, MIPOL1, MIR1915HG, MIR9-1HG, MIS12, MIS18A, MIS18BP1, MISFA, MISO1, MISP, MISP3, MITD1,
MITF, MIX23, MKI67, MKKS, MKLN1, MKNK1, MKNK2, MKRN1, MKRN2, MKRN2OS, MKRN3, MKS1, MLANA, MLEC, MLF1, MLF2, MLH1, MLH3, MLIP, MLKL, MLLT1, MLLT11, MLLT3, MLLT6, MLNR,
MLST8, MLX, MLXIP, MLXIPL, MLYCD, MMAA, MMAB, MMACHC, MMADHC, MMD, MMD2, MME, MMGT1, MMP10, MMP12, MMP13, MMP14, MMP15, MMP16, MMP17, MMP20, MMP21, MMP24OS, MMP25, MMP26,
MMP7, MMP8, MMRN2, MMS19, MMS22L, MMUT, MN1, MNAT1, MND1, MNMIP1, MNS1, MNT, MNX1, MOAP1, MOB1A, MOB1B, MOB2, MOB3A, MOB3B, MOB3C, MOB4, MOCOS, MOCS1, MOCS3, MOGAT1,
MOGS, MOK, MON1A, MON1B, MON2, MORC2, MORC3, MORC4, MORF4L1, MORF4L2, MORN1, MORN2, MORN3, MORN4, MORN5, MOSMO, MOSPD1, MOSPD2, MOSPD3, MOV10, MOXD1, MPC1, MPC1L, MPC2, MPDU1,
MPDZ, MPHOSPH10, MPHOSPH6, MPHOSPH8, MPHOSPH9, MPI, MPIG6B, MPLKIP, MPND, MPO, MPP1, MPP3, MPP4, MPP7, MPPE1, MPPED2, MPRIP, MPST, MPV17, MPV17L2, MPZ, MPZL1, MPZL2, MPZL3, MR1,
MRAS, MRC2, MRE11, MRFAP1, MRFAP1L1, MRGBP, MRGPRD, MRGPRX3, MRI1, MRM1, MRM2, MRM3, MRNIP, MROH1, MROH2A, MROH5, MROH7, MROH8, MRPL1, MRPL10, MRPL11, MRPL12, MRPL13, MRPL14, MRPL15,
MRPL16, MRPL17, MRPL18, MRPL19, MRPL2, MRPL20, MRPL21, MRPL22, MRPL24, MRPL27, MRPL28, MRPL3, MRPL30, MRPL32, MRPL33, MRPL34, MRPL36, MRPL38, MRPL39, MRPL4, MRPL40, MRPL41, MRPL42, MRPL43, MRPL44,
MRPL45, MRPL46, MRPL47, MRPL48, MRPL49, MRPL50, MRPL51, MRPL52, MRPL53, MRPL54, MRPL55, MRPL57, MRPL58, MRPL9, MRPS10, MRPS11, MRPS12, MRPS14, MRPS15, MRPS16, MRPS17, MRPS18A, MRPS18B, MRPS18C, MRPS2,
MRPS21, MRPS22, MRPS23, MRPS24, MRPS25, MRPS26, MRPS27, MRPS28, MRPS30, MRPS31, MRPS33, MRPS34, MRPS35, MRPS5, MRPS6, MRPS7, MRPS9, MRRF, MRS2, MRTFA, MRTFB, MRTO4, MS4A1, MS4A10, MS4A13,
MS4A14, MS4A15, MS4A18, MS4A3, MS4A4E, MS4A5, MS4A6A, MS4A6E, MS4A7, MS4A8, MSANTD2, MSANTD3, MSANTD4, MSC, MSH2, MSH3, MSH4, MSH5, MSH6, MSI1, MSI2, MSL1, MSL2, MSL3, MSLNL,
MSMB, MSMO1, MSMP, MSN, MSRA, MSRB1, MSRB2, MSRB3, MST1, MST1R, MSTO1, MSX1, MSX2, MT-CO1, MT-CO2, MT-ND1, MT1B, MT1F, MT1HL1, MT1X, MT2A, MT3, MTA1, MTA2, MTA3,
MTAP, MTARC1, MTARC2, MTBP, MTCH1, MTCH2, MTCL1, MTCL2, MTCP1, MTDH, MTERF1, MTERF2, MTERF3, MTERF4, MTF1, MTF2, MTFMT, MTFP1, MTFR1, MTFR1L, MTFR2, MTG1, MTG2, MTHFD1, MTHFD1L,
MTHFD2, MTHFD2L, MTHFR, MTHFS, MTHFSD, MTIF2, MTIF3, MTLN, MTM1, MTMR1, MTMR10, MTMR11, MTMR12, MTMR14, MTMR2, MTMR3, MTMR4, MTMR7, MTMR8, MTMR9, MTNAP1, MTNR1A, MTO1, MTOR, MTPN,
MTR, MTRES1, MTREX, MTRF1, MTRF1L, MTRFR, MTRNR2L1, MTRNR2L11, MTRNR2L3, MTRNR2L7, MTRR, MTSS1, MTSS2, MTTP, MTURN, MTUS1, MTUS2, MTX1, MTX2, MTX3, MUC1, MUC12, MUC15, MUC16, MUC19,
MUC3A, MUCL1, MUL1, MUS81, MUSK, MUSTN1, MUTYH, MVB12A, MVD, MVK, MVP, MX1, MX2, MXD1, MXD4, MXI1, MXRA5, MXRA7, MYADM, MYB, MYBBP1A, MYBL1, MYBL2, MYBPC2, MYBPH,
MYBPHL, MYC, MYCBP, MYCBP2, MYCL, MYCT1, MYD88, MYDGF, MYEF2, MYEOV, MYF6, MYG1, MYH10, MYH13, MYH15, MYH4, MYH7, MYH7B, MYH9, MYL11, MYL12A, MYL12B, MYL2, MYL5, MYL6,
MYL6B, MYL7, MYL9, MYLIP, MYLK, MYLK4, MYNN, MYO10, MYO15A, MYO15B, MYO16, MYO18A, MYO19, MYO1B, MYO1C, MYO1D, MYO1E, MYO1F, MYO1G, MYO3A, MYO3B, MYO5A, MYO5B, MYO5C, MYO6,
MYO7A, MYO9A, MYO9B, MYOC, MYOCOS, MYOF, MYOM1, MYOM2, MYOM3, MYORG, MYPN, MYPOP, MYRF, MYRIP, MYSM1, MYT1L, MYZAP, MZF1, MZT1, MZT2A, MZT2B, N4BP1, N4BP2, N4BP2L1, N4BP2L2,
N4BP3, NAA10, NAA15, NAA16, NAA20, NAA25, NAA30, NAA35, NAA38, NAA40, NAA50, NAA60, NAA80, NAAA, NAALADL1, NAALADL2, NAB1, NAB2, NABP1, NABP2, NACA, NACA2, NACAD, NACC1, NACC2,
NADK, NADK2, NADSYN1, NAE1, NAF1, NAGA, NAGK, NAGLU, NAGPA, NAIF1, NALCN, NALF1, NALF2, NAMPT, NANOGP8, NANOS1, NANOS3, NANP, NANS, NAP1L1, NAPA, NAPB, NAPEPLD, NAPG, NARF,
NARS1, NARS2, NASP, NAT10, NAT14, NAT16, NAT9, NATD1, NAV1, NAV2, NAV3, NAXD, NAXE, NBAS, NBDY, NBEA, NBEAL1, NBEAL2, NBL1, NBN, NBPF1, NBPF11, NBPF19, NBPF3, NBR1,
NCALD, NCAM1, NCAM2, NCAN, NCAPD2, NCAPD3, NCAPG, NCAPG2, NCAPH, NCAPH2, NCBP1, NCBP2, NCBP2AS2, NCBP3, NCCRP1, NCDN, NCEH1, NCK1, NCK2, NCKAP1, NCKAP1L, NCKAP5L, NCLN, NCMAP, NCOA1,
NCOA2, NCOA3, NCOA4, NCOA5, NCOA6, NCOA7, NCOR1, NCOR2, NCR1, NCR3LG1, NCS1, NCSTN, NDC1, NDC80, NDE1, NDEL1, NDFIP1, NDFIP2, NDN, NDNF, NDOR1, NDRG1, NDRG2, NDRG3, NDRG4,
NDST1, NDST2, NDST3, NDST4, NDUFA1, NDUFA10, NDUFA11, NDUFA12, NDUFA2, NDUFA5, NDUFA7, NDUFA8, NDUFA9, NDUFAB1, NDUFAF1, NDUFAF2, NDUFAF3, NDUFAF4, NDUFAF5, NDUFAF6, NDUFAF7, NDUFAF8, NDUFB1, NDUFB10, NDUFB2,
NDUFB3, NDUFB4, NDUFB5, NDUFB6, NDUFB7, NDUFB8, NDUFB9, NDUFC1, NDUFC2, NDUFC2-KCTD14, NDUFS1, NDUFS2, NDUFS3, NDUFS4, NDUFS5, NDUFS6, NDUFS7, NDUFS8, NDUFV1, NDUFV2, NDUFV3, NEBL, NECAB1, NECAB2, NECAB3,
NECAP1, NECAP2, NECTIN1, NECTIN2, NECTIN4, NEDD1, NEDD4, NEDD4L, NEDD8, NEDD8-MDP1, NEFH, NEFM, NEGR1, NEIL1, NEIL2, NEIL3, NEK1, NEK10, NEK11, NEK2, NEK3, NEK4, NEK5, NEK6, NEK7,
NEK8, NEK9, NELFA, NELFB, NELFCD, NELFE, NELL2, NEMF, NEMP1, NEMP2, NENF, NEO1, NES, NET1, NETO2, NEU1, NEU4, NEURL1, NEURL1B, NEURL2, NEURL3, NEURL4, NEUROD1, NEUROD2, NEUROD4,
NEUROD6, NEUROG1, NEUROG2, NEUROG3, NEXMIF, NEXN, NF1, NF2, NFAM1, NFASC, NFAT5, NFATC1, NFATC2, NFATC2IP, NFATC3, NFATC4, NFE2, NFE2L1, NFE2L2, NFE2L3, NFIA, NFIB, NFIC, NFIL3, NFIX,
NFKB1, NFKB2, NFKBIA, NFKBIB, NFKBID, NFKBIE, NFKBIZ, NFRKB, NFS1, NFU1, NFX1, NFXL1, NFYA, NFYB, NFYC, NGDN, NGEF, NGF, NGFR, NGLY1, NGRN, NHEJ1, NHERF1, NHERF2, NHLH2,
NHLRC1, NHLRC2, NHLRC3, NHLRC4, NHP2, NHS, NHSL1, NHSL2, NHSL3, NIBAN1, NIBAN2, NICN1, NICOL1, NID2, NIF3L1, NIFK, NIM1K, NIN, NINJ1, NINL, NIP7, NIPA1, NIPA2, NIPAL1, NIPAL2,
NIPAL3, NIPAL4, NIPBL, NIPSNAP1, NIPSNAP2, NIPSNAP3A, NIPSNAP3B, NISCH, NIT1, NIT2, NKAIN1, NKAIN2, NKAIN3, NKAIN4, NKAP, NKAPD1, NKAPL, NKD1, NKIRAS1, NKIRAS2, NKRF, NKTR, NKX1-2, NKX2-1, NKX2-2,
NKX2-4, NKX3-1, NKX3-2, NLE1, NLGN1, NLGN2, NLK, NLN, NLRC5, NLRP11, NLRP14, NLRP3, NLRP4, NLRP6, NLRP7, NLRX1, NMB, NMBR, NMD3, NME1, NME2, NME3, NME4, NME5, NME6,
NME7, NME9, NMI, NMNAT1, NMNAT2, NMNAT3, NMRAL1, NMRK1, NMT1, NMT2, NMUR1, NNAT, NNMT, NNT, NOA1, NOAZFP, NOB1, NOC2L, NOC3L, NOC4L, NOCT, NOD1, NOG, NOL10, NOL11,
NOL12, NOL3, NOL4L, NOL6, NOL7, NOL8, NOL9, NOLC1, NOM1, NONO, NOP10, NOP14, NOP16, NOP2, NOP53, NOP56, NOP58, NOP9, NOPCHAP1, NOS1AP, NOS2, NOS3, NOSIP, NOSTRIN, NOTCH1,
NOTCH2NLA, NOTCH3, NOTO, NOTUM, NOVA1, NOVA2, NOX3, NOX4, NOX5, NOXA1, NOXO1, NOXRED1, NPAS1, NPAS2, NPAS3, NPAS4, NPAT, NPB, NPC1, NPC1L1, NPDC1, NPEPL1, NPFF, NPHP1, NPHP3,
NPHP4, NPHS1, NPIPB2, NPL, NPLOC4, NPM1, NPM2, NPM3, NPNT, NPPB, NPPC, NPR1, NPR2, NPR3, NPRL2, NPRL3, NPSR1, NPTN, NPTXR, NPVF, NPW, NPY, NPY2R, NPY5R, NQO1,
NQO2, NR0B2, NR1D1, NR1D2, NR1H2, NR1H3, NR1H4, NR2C1, NR2C2, NR2C2AP, NR2E3, NR2F1, NR2F2, NR2F6, NR3C1, NR3C2, NR4A1, NR4A2, NR4A3, NR5A2, NR6A1, NRAP, NRARP, NRAS, NRBF2,
NRBP1, NRBP2, NRCAM, NRDC, NRDE2, NREP, NRF1, NRG1, NRG2, NRG3, NRG4, NRGN, NRIP1, NRK, NRL, NRN1, NRN1L, NRP1, NRP2, NRROS, NRSN1, NRSN2, NRTN, NRXN1, NRXN2,
NRXN3, NSA2, NSD1, NSD2, NSD3, NSDHL, NSFL1C, NSG2, NSL1, NSMAF, NSMCE1, NSMCE2, NSMCE4A, NSMF, NSRP1, NSUN2, NSUN3, NSUN5, NSUN6, NSUN7, NT5C, NT5C1A, NT5C2, NT5C3A, NT5C3B,
NT5DC1, NT5DC2, NT5DC3, NT5E, NT5M, NTAQ1, NTF3, NTF4, NTHL1, NTM, NTMT1, NTMT2, NTN1, NTN3, NTN4, NTNG1, NTPCR, NTRK1, NTRK2, NTRK3, NTS, NTSR1, NUAK1, NUAK2, NUB1,
NUBP1, NUBP2, NUBPL, NUCB1, NUCB2, NUCKS1, NUCLEOLIN, NUDC, NUDCD1, NUDCD2, NUDCD3, NUDT1, NUDT10, NUDT12, NUDT13, NUDT14, NUDT15, NUDT16, NUDT16L1, NUDT17, NUDT18, NUDT19, NUDT2, NUDT22, NUDT3,
NUDT4, NUDT4B, NUDT5, NUDT6, NUDT7, NUDT8, NUDT9, NUF2, NUFIP1, NUFIP2, NUMA1, NUMB, NUMBL, NUP107, NUP133, NUP153, NUP155, NUP160, NUP188, NUP205, NUP210, NUP214, NUP37, NUP42, NUP43,
NUP50, NUP54, NUP58, NUP62, NUP85, NUP88, NUP93, NUP98, NUPR1, NUS1, NUSAP1, NUTF2, NUTM1, NVL, NWD1, NXF3, NXN, NXNL1, NXNL2, NXPE2, NXPE3, NXPH2, NXPH3, NXPH4, NXT1,
NXT2, NYAP1, NYAP2, NYX, OAF, OARD1, OAS1, OAS2, OAS3, OASL, OAT, OAZ1, OAZ2, OAZ3, OBI1, OBSCN, OBSCN-AS1, OBSL1, OCEL1, OCIAD2, OCRL, OCSTAMP, ODAD1, ODAD2, ODAD3,
ODAD4, ODAM, ODC1, ODF2L, ODR4, OFCC1, OFD1, OGA, OGDH, OGDHL, OGFOD1, OGFOD2, OGFOD3, OGFR, OGFRL1, OGG1, OGN, OGT, OIP5, OIT3, OLA1, OLFM1, OLFM2, OLFM3, OLFML1,
OLFML2A, OLFML2B, OLFML3, OLIG1, OLIG2, OMA1, OMP, ONECUT2, OOSP1, OOSP2, OOSP3, OOSP4A, OPA1, OPA3, OPHN1, OPN1SW, OPN3, OPN5, OPRK1, OPRL1, OPRM1, OPTC, OPTN, OR10A4, OR10AD1,
OR10AG1, OR10D3, OR10G2, OR10G4, OR10G8, OR10G9, OR10H2, OR10J3, OR10J5, OR10T2, OR11G2, OR13C9, OR13F1, OR13G1, OR13H1, OR13J1, OR14A16, OR1A1, OR1D2, OR1G1, OR1I1, OR1J2, OR1J4, OR1K1, OR1L1,
OR1L6, OR1N1, OR1Q1, OR2A2, OR2A5, OR2AE1, OR2AK2, OR2AP1, OR2AT4, OR2B2, OR2C3, OR2D2, OR2F2, OR2G3, OR2H1, OR2K2, OR2L13, OR2M2, OR2T1, OR2T11, OR2T33, OR3A2, OR3A3, OR4A16, OR4C3,
OR4C5, OR4D1, OR4D10, OR4D2, OR4D9, OR4F15, OR4F6, OR4N5, OR4S1, OR4S2, OR4X1, OR4X2, OR51B2, OR51B6, OR51D1, OR51E2, OR51G1, OR51J1, OR52A1, OR52B6, OR52D1, OR52E2, OR52I2, OR52L1, OR52M1,
OR52N1, OR52R1, OR52W1, OR56A3, OR5A1, OR5AN1, OR5AU1, OR5B17, OR5BS1, OR5D18, OR5I1, OR5L1, OR6B1, OR6B3, OR6C1, OR6C4, OR6C68, OR6K2, OR6K6, OR6M1, OR6N2, OR6Q1, OR6S1, OR7G3, OR8A1,
OR8D4, OR8G5, OR8H1, OR8H3, OR8I2, OR9G1, ORAI1, ORAI2, ORAI3, ORC1, ORC2, ORC3, ORC5, ORC6, ORMDL1, ORMDL2, ORMDL3, OS9, OSBP, OSBP2, OSBPL10, OSBPL11, OSBPL1A, OSBPL2, OSBPL3,
OSBPL5, OSBPL6, OSBPL7, OSBPL8, OSBPL9, OSCP1, OSER1, OSGEP, OSGEPL1, OSGIN1, OSGIN2, OSMR, OSR2, OST4, OSTC, OSTF1, OSTM1, OSTN, OTOA, OTOF, OTOG, OTOGL, OTOP1, OTOP2, OTOR,
OTP, OTUB1, OTUB2, OTUD1, OTUD3, OTUD4, OTUD5, OTUD6B, OTUD7A, OTUD7B, OTULIN, OTULINL, OTX1, OTX2, OVCA2, OVCH1, OVGP1, OVOL1, OVOL2, OXA1L, OXCT1, OXGR1, OXLD1, OXNAD1, OXR1,
OXSM, OXSR1, OXTR, P2RX3, P2RX4, P2RX5, P2RX6, P2RX7, P2RY1, P2RY10, P2RY11, P2RY13, P2RY14, P2RY2, P2RY6, P2RY8, P3H1, P3H2, P3H3, P3H4, P3R3URF, P3R3URF-PIK3R3, P4HA1, P4HA2, P4HA3,
P4HB, P4HTM, PA2G4, PAAF1, PAAT, PABIR1, PABIR2, PABIR3, PABPC1, PABPC1L, PABPC4, PABPC4L, PABPN1, PACC1, PACRG, PACRGL, PACS1, PACSIN1, PACSIN2, PACSIN3, PADI1, PADI2, PADI3, PADI4, PADI6,
PAEP, PAF1, PAFAH1B1, PAFAH1B2, PAFAH1B3, PAFAH2, PAG1, PAGE5, PAGR1, PAH, PAICS, PAIP1, PAIP2, PAIP2B, PAK1, PAK1IP1, PAK2, PAK3, PAK4, PAK5, PAK6, PALB2, PALD1, PALLD, PALM,
PALM2AKAP2, PALM3, PALMD, PALS1, PALS2, PAM, PAMR1, PAN2, PAN3, PANK1, PANK2, PANK3, PANO1, PANX1, PANX2, PANX3, PAOX, PAPLN, PAPOLA, PAPOLG, PAPSS1, PAPSS2, PAQR3, PAQR4, PAQR5,
PAQR7, PARD3, PARD3B, PARD6A, PARD6B, PARD6G, PARK7, PARL, PARM1, PARN, PARP1, PARP10, PARP11, PARP12, PARP14, PARP15, PARP16, PARP2, PARP3, PARP4, PARP6, PARP8, PARP9, PARPBP, PARS2,
PARVB, PASD1, PASK, PATE1, PATE2, PATJ, PATL1, PATL2, PATZ1, PAWR, PAX3, PAX4, PAX6, PAX8, PAX9, PAXBP1, PAXIP1, PAXX, PBDC1, PBLD, PBOV1, PBRM1, PBX1, PBX2, PBX3,
PBX4, PBXIP1, PC, PCBD1, PCBD2, PCBP1, PCBP2, PCBP3, PCBP4, PCCA, PCCB, PCDH1, PCDH10, PCDH17, PCDH18, PCDH19, PCDH20, PCDH7, PCDHA11, PCDHA12, PCDHA13, PCDHA2, PCDHA3, PCDHA4, PCDHA6,
PCDHA8, PCDHAC1, PCDHAC2, PCDHB1, PCDHB10, PCDHB11, PCDHB15, PCDHB2, PCDHB3, PCDHB4, PCDHB5, PCDHB6, PCDHB7, PCDHB8, PCDHB9, PCDHGA1, PCDHGA10, PCDHGA12, PCDHGA3, PCDHGA6, PCDHGA7, PCDHGA8, PCDHGA9, PCDHGB1, PCDHGB3,
PCDHGB6, PCDHGC3, PCDHGC4, PCDHGC5, PCED1A, PCED1B, PCF11, PCGF2, PCGF3, PCGF5, PCGF6, PCID2, PCIF1, PCK1, PCK2, PCLAF, PCLO, PCM1, PCMT1, PCMTD1, PCNA, PCNP, PCNT, PCNX1, PCNX2,
PCNX3, PCNX4, PCOLCE, PCOLCE2, PCP4, PCP4L1, PCSK1, PCSK2, PCSK4, PCSK5, PCSK6, PCSK7, PCTP, PCYOX1, PCYOX1L, PCYT1A, PCYT1B, PCYT2, PDAP1, PDC, PDCD1, PDCD10, PDCD11, PDCD2, PDCD2L,
PDCD4, PDCD5, PDCD6, PDCD6IP, PDCD7, PDCL, PDCL3, PDE10A, PDE11A, PDE12, PDE1B, PDE1C, PDE2A, PDE3A, PDE3B, PDE4A, PDE4B, PDE4D, PDE5A, PDE6A, PDE6B, PDE6C, PDE6D, PDE6G, PDE7A,
PDE7B, PDE8A, PDE8B, PDF, PDGFA, PDGFB, PDGFC, PDGFD, PDHA1, PDHB, PDHX, PDIA2, PDIA3, PDIA4, PDIA5, PDIA6, PDIK1L, PDK1, PDK2, PDK3, PDK4, PDLIM1, PDLIM3, PDLIM5, PDLIM7,
PDP1, PDPK1, PDPR, PDRG1, PDS5A, PDS5B, PDSS1, PDSS2, PDX1, PDXDC1, PDXK, PDXP, PDYN, PDZD11, PDZD2, PDZD4, PDZD7, PDZD8, PDZD9, PDZK1, PDZK1IP1, PDZRN3, PEA15, PEAK1, PEAR1,
PEBP1, PEBP4, PEDS1, PEDS1-UBE2V1, PEF1, PEG10, PEG3, PELI1, PELI3, PELO, PELP1, PEMT, PENK, PEPD, PER1, PER2, PER3, PERCC1, PERM1, PERP, PET100, PET117, PEX1, PEX10, PEX11A,
PEX11B, PEX11G, PEX12, PEX13, PEX14, PEX16, PEX26, PEX3, PEX39, PEX5, PEX5L, PEX6, PEX7, PF4, PF4V1, PFDN1, PFDN2, PFDN4, PFDN5, PFDN6, PFKFB1, PFKFB2, PFKFB3, PFKFB4, PFKL,
PFKM, PFKP, PFN1, PFN2, PFN3, PFN4, PGAM1, PGAM2, PGAM5, PGAP1, PGAP2, PGAP3, PGAP4, PGAP6, PGBD1, PGBD2, PGBD3, PGBD4, PGBD5, PGCKA1, PGD, PGF, PGGHG, PGGT1B, PGK1,
PGLS, PGLYRP2, PGLYRP3, PGM1, PGM2, PGM2L1, PGM3, PGM5, PGP, PGPEP1, PGRMC1, PGRMC2, PGS1, PHACTR1, PHACTR2, PHACTR3, PHACTR4, PHAF1, PHB1, PHB2, PHC1, PHC2, PHC3, PHETA1, PHETA2
